Organism: Homo sapiens
Source: ChEA3 tissue library, endocrine glands
Content: genes co-expressed with the factor in samples of this tissue

Co-expressed genes (300):
ADAMTSL2, MYO7A, FAM43B, NXPH1, CSDC2, COQ8A, LAMC3, ABCC3, EMILIN1, C3, APOE, PLXNB3, EPHX1, USP35, ATP2B3, LY6D, CYB561A3, CAMK1, STAB1, PDZRN3, C7, CD14, AOX1, STAT5A, HTR2B,
BABAM2, SH3RF3, PDGFD, C2CD2, SHISA8, VTN, KCNQ1, HS6ST1, MINAR1, DDR2, CBLN4, PTH1R, NFASC, MVP, MAP3K5, ALAD, KNDC1, TNS2, RAPGEF4, FBLN5, GASK1B, TPD52L1, PHYHIP, C1QTNF1, DNAI3,
SCD5, COBLL1, HGF, TBC1D4, TCIRG1, MOXD1, PLCB3, NDRG4, STEAP4, ATP10A, SPTBN2, KLF14, AVPR1A, SLC40A1, KCNJ5, ALKAL2, PIK3R2, FOSL2, SSTR5, FAM163B, KCNK2, STARD10, GML, GATA6, KCTD3,
RUNDC3B, MERTK, SLC16A9, CHRD, FHL5, C1RL, TRIB2, NEURL1B, LSP1, ARHGEF40, TAOK2, ANO8, PHACTR2, SEC14L1, FERMT1, SLC6A2, ABCA8, STAT5B, HOXB6, GPC1, RARRES2, ANKS1A, MICALL2, AP2A1, EDNRB,
CALY, PTGDS, TH, SDC3, RGS7BP, LAMB2, SIPA1, C1orf21, KCNK3, SLC37A2, LLGL1, C1R, SHC3, GOLM1, BRAT1, BMPR2, CALR4P, KIF26A, C4B, PRPS2, CYP11B1, IL17RC, WNK3, DDB1, TTC7A,
SFRP5, PDGFRA, VEGFD, PHOX2A, RIN3, PDE2A, SEPTIN4, VEPH1, NADK, MXD4, CACHD1, LUM, VWA5B2, KLHL4, TMEM259, TMEM150C, ABCB1, HSPG2, NACC2, AKR1B1, TBX3, DDI1, PKD1, SLCO2B1, AC009336.19,
WHRN, NEK7, H6PD, ACADVL, DPYSL2, SNTB1, ST3GAL4, KLHL29, DEXI, ZNF219, CYP27A1, ACAP3, ASTN1, CTSD, RNF144A, INSM1, MTRNR2L12, AGFG2, TCAF1P1, PLCXD3, DNER, CCN4, MCOLN3, ZNF444P1, NTSR2,
TNXA, PRKCA, TMEM179, SERINC5, PGM5, IL1R1, COLEC11, RGN, RORA, CCN3, TRPM2, TMEM200C, KIAA0930, NCKAP5L, ADGRA1, CLUH, MLXIPL, SEMA3B, CSF1R, RTEL1, NHERF1, RP11-386I14.2, IQSEC1, ALDH1L1, KCNQ2,
HAND1, PPP6R2, CREBL2, CDCA4P4, RBM22P3, RP11-295K3.1, GTF3AP2, ADGRV1, PGR, ADAMTS10, NECAB3, GPAM, ADRA2B, ITGAM, TBC1D9B, DLG5, ABCA1, CIC, C11orf96, PEBP1, PKD2, ZNF275, DBH, CD163, BCAN,
UNC5A, SEMA6A, ALAS1, UNC93B1, ITGA1, PNMT, SPON2, CDH23, RIPOR3, ENTPD6, B4GALT6, SLC35F5, NLK, CTIF, HEYL, NR5A1, ARAP1, FEV, GNAO1, CEACAM16, NUDT4, ARHGAP21, AADAC, RAB31, ADRA2C,
TNFSF12, GRAMD4, TMOD1, DHX58, FADS2, SST, ZBTB7B, MRC1, LRP1, SMARCD2, SLC47A1, LRRC32, SERPINA5, FCN2, DENND2B, IL27, CRYBA2, PITPNM2, VSIG4, SPON1, BAHCC1, SUGCT, CTSF, RP11-509P12.1, SLC23A2,
MFSD6, SORCS3, PAQR5, PCDHGA12, MTMR11, MED25, KANK2, CELA1, SLC5A9, ADAMTS2, SYNPO, PLXND1, TLR4, GS1-115G20.2, SPATA20, CSNK1G2, MTND6P5, SLITRK4, LRRC8C, GLDN, MS4A6E, ERN1, CYP11B2, HDAC7, SNAP47

Transcription factor: SREBF1 (sterol regulatory element binding transcription factor 1)
